microRNA set: CTU1
Species: Homo sapiens
Database: miEAA, miRTarBase mature

microRNAs (14):
hsa-miR-6748-3p, hsa-miR-593-3p, hsa-miR-6873-3p, hsa-miR-7152-5p, hsa-miR-6817-3p, hsa-miR-6870-3p, hsa-miR-6818-3p, hsa-miR-4421, hsa-miR-7110-3p, hsa-miR-6895-3p, hsa-miR-4775, hsa-miR-153-5p, hsa-miR-1250-3p, hsa-miR-5699-3p
